PMC4020767-pone.0097200.s001.pdf-0-SMG1 SMG1
Homo sapiens, Enrichr library Rummagene kinases

Study: PMC4020767
Set type: gene sets mined from supplementary tables of open-access papers
Resource: https://rummagene.com/

Genes (29):
CRTC2, MEOX1, RAG1, CSF1R, GOSR1, MRFAP1, DDX54, PURB, MPP2, IKZF2, RP1L1, TNNI1, GBA2, LEP, PPP2R5D, RAB11FIP1, LOXL3, SSR3, MRPL11, INPP5J, MRFAP1L1, MEX3A, PDLIM2, CNTNAP1, BCL11B,
IGF2, MYADM, APLN, OSM
